Set: ATG12
Organism: Homo sapiens
Source: Harmonizome dataset Hub Proteins Protein-Protein Interactions
Set type: hub protein
Association: protein-hub protein associations from aggregated protein-protein interaction data
Measurement: association by data aggregation
autophagy related 12. Autophagy is a process of bulk protein degradation in which cytoplasmic components, including organelles, are enclosed in double-membrane structures called autophagosomes and delivered to lysosomes or vacuoles for degradation. ATG12 is the human homolog of a yeast protein involved in autophagy (Mizushima et al., 1998 [PubMed 9852036]).[supplied by OMIM, Mar 2008] (NCBI Entrez Gene Database, 9140)
Link: http://www.ncbi.nlm.nih.gov/gene/9140

Genes (105):
- RB1CC1 (RB1 inducible coiled-coil 1)
- SPSB1 (splA/ryanodine receptor domain and SOCS box containing 1)
- DDI1 (DDI proteasomal shuttling factor 1)
- PSMD14 (proteasome 26S subunit, non-ATPase 14)
- CYP19A1 (cytochrome P450 family 19 subfamily A member 1)
- PMS1 (PMS1 homolog 1, mismatch repair system component)
- CPA2 (carboxypeptidase A2)
- PSMD4 (proteasome 26S subunit ubiquitin receptor, non-ATPase 4)
- EIF3A (eukaryotic translation initiation factor 3 subunit A)
- DDX6 (DEAD-box helicase 6)
- PRB1 (proline rich protein BstNI subfamily 1)
- EPB41L5 (erythrocyte membrane protein band 4.1 like 5)
- ATG10 (autophagy related 10)
- MRPS23 (mitochondrial ribosomal protein S23)
- RO60 (Ro60, Y RNA binding protein)
- HTT (huntingtin)
- CCDC59 (coiled-coil domain containing 59)
- SPTLC3 (serine palmitoyltransferase long chain base subunit 3)
- MDFI (MyoD family inhibitor)
- ATG7 (autophagy related 7)
- MED7 (mediator complex subunit 7)
- POP7 (POP7 ribonuclease P/MRP subunit)
- REXO2 (RNA exonuclease 2)
- ATG4B (autophagy related 4B cysteine peptidase)
- IFIH1 (interferon induced with helicase C domain 1)
- CHTOP (chromatin target of PRMT1)
- H2BC4 (H2B clustered histone 4)
- SLC25A6 (solute carrier family 25 member 6)
- KRT31 (keratin 31)
- HSPA9 (heat shock protein family A (Hsp70) member 9)
- VPS4A (vacuolar protein sorting 4 homolog A)
- EIF3E (eukaryotic translation initiation factor 3 subunit E)
- MRM3 (mitochondrial rRNA methyltransferase 3)
- LSM1 (LSM1 homolog, mRNA degradation associated)
- RAD18 (RAD18 E3 ubiquitin protein ligase)
- MAVS (mitochondrial antiviral signaling protein)
- HNRNPUL1 (heterogeneous nuclear ribonucleoprotein U like 1)
- PSMC4 (proteasome 26S subunit, ATPase 4)
- LEO1 (LEO1 component of Paf1/RNA polymerase II complex)
- PTK2 (protein tyrosine kinase 2)
- TRIM21 (tripartite motif containing 21)
- HMBOX1 (homeobox containing 1)
- HNRNPA3 (heterogeneous nuclear ribonucleoprotein A3)
- XPO1 (exportin 1)
- RIGI (RNA sensor RIG-I)
- GNLY (granulysin)
- TRIM24 (tripartite motif containing 24)
- CA2 (carbonic anhydrase 2)
- EPRS1 (glutamyl-prolyl-tRNA synthetase 1)
- TECPR1 (tectonin beta-propeller repeat containing 1)
- RIMS1 (regulating synaptic membrane exocytosis 1)
- HNRNPAB (heterogeneous nuclear ribonucleoprotein A/B)
- HEMK2 (HemK methyltransferase 2, ETF1 glutamine and histone H4 lysine)
- SUN2 (Sad1 and UNC84 domain containing 2)
- OTUD4 (OTU deubiquitinase 4)
- SAMM50 (SAMM50 sorting and assembly machinery component)
- RAB33B (RAB33B, member RAS oncogene family)
- RPL36 (ribosomal protein L36)
- HNRNPA0 (heterogeneous nuclear ribonucleoprotein A0)
- ATG12 (autophagy related 12)
- NLRP10 (NLR family pyrin domain containing 10)
- LMNB1 (lamin B1)
- PLSCR1 (phospholipid scramblase 1)
- DDX19B (DEAD-box helicase 19B)
- MMS19 (MMS19 cytosolic iron-sulfur assembly component)
- SOCS1 (suppressor of cytokine signaling 1)
- MAU2 (MAU2 sister chromatid cohesion factor)
- PSMD12 (proteasome 26S subunit, non-ATPase 12)
- KIF5B (kinesin family member 5B)
- ATG3 (autophagy related 3)
- RPN1 (ribophorin I)
- TGM3 (transglutaminase 3)
- GABARAP (GABA type A receptor-associated protein)
- SF3B1 (splicing factor 3b subunit 1)
- KRTAP4-12 (keratin associated protein 4-12)
- MRPL23 (mitochondrial ribosomal protein L23)
- PSMD3 (proteasome 26S subunit, non-ATPase 3)
- FADD (Fas associated via death domain)
- CDC37 (cell division cycle 37, HSP90 cochaperone)
- SF3A1 (splicing factor 3a subunit 1)
- PFKM (phosphofructokinase, muscle)
- MAP1B (microtubule associated protein 1B)
- SERBP1 (SERPINE1 mRNA binding protein 1)
- PCSK2 (proprotein convertase subtilisin/kexin type 2)
- ATG16L1 (autophagy related 16 like 1)
- MOV10 (Mov10 RNA helicase)
- SNRPB2 (small nuclear ribonucleoprotein polypeptide B2)
- POLR2E (RNA polymerase II, I and III subunit E)
- DHX36 (DEAH-box helicase 36)
- AHSA1 (activator of HSP90 ATPase activity 1)
- BECN1 (beclin 1)
- NRP1 (neuropilin 1)
- WDFY3 (WD repeat and FYVE domain containing 3)
- MED1 (mediator complex subunit 1)
- ATG5 (autophagy related 5)
- EXOC4 (exocyst complex component 4)
- TFIP11 (tuftelin interacting protein 11)
- KRT82 (keratin 82)
- FRS2 (fibroblast growth factor receptor substrate 2)
- TRIM33 (tripartite motif containing 33)
- AUP1 (AUP1 lipid droplet regulating VLDL assembly factor)
- RPS29 (ribosomal protein S29)
- PSMD6 (proteasome 26S subunit, non-ATPase 6)
- RALB (RAS like proto-oncogene B)
- PSMD11 (proteasome 26S subunit, non-ATPase 11)
